retinitis pigmentosa 14
Rattus norvegicus, Rat Genome Database disease ontology annotations

A retinitis pigmentosa that has material basis in mutation in the TULP1 gene on chromosome 6p21.

Identifier: DOID:0110381
Synonyms: retinitis pigmentosa, juvenile, TULP1-related; RP14
Parent terms: is a autosomal recessive disease; is a retinitis pigmentosa
Evidence codes: ISO sequence orthology; ISS sequence or structural similarity

Genes annotated directly (2):
- Prpf8 (pre-mRNA processing factor 8): ISO from ClinVar
- Tulp1 (TUB like protein 1): ISO from CTD; ISO from OMIM; ISO from ClinVar PMID:10549638; 1 more
